Organism: Homo sapiens
Source: Harmonizome dataset CTD Gene-Chemical Interactions
Set type: chemical
Association: gene-chemical associations by manual literature curation
Measurement: association by literature curation

Genes (17):
- KRT18 (keratin 18)
- KLK3 (kallikrein related peptidase 3)
- CYP3A4 (cytochrome P450 family 3 subfamily A member 4)
- LCAT (lecithin-cholesterol acyltransferase)
- SLC5A5 (solute carrier family 5 member 5)
- ADIPOQ (adiponectin, C1Q and collagen domain containing)
- APOA1 (apolipoprotein A1)
- IL6 (interleukin 6)
- HGF (hepatocyte growth factor)
- TPO (thyroid peroxidase)
- TG (thyroglobulin)
- NR1I3 (nuclear receptor subfamily 1 group I member 3)
- CETP (cholesteryl ester transfer protein)
- ALB (albumin)
- IFNG (interferon gamma)
- AR (androgen receptor)
- TSHB (thyroid stimulating hormone subunit beta)

Gene set: Nevirapine
Link: http://ctdbase.org/detail.go?type=chem&acc=D019829
